GO term: ganglioside GM1 transport to membrane
Species: Rattus norvegicus
Database: Gene Ontology annotations
Description: The directed movement of ganglioside GM1 to membrane.
Identifier: GO:1905572
Parent terms: is a ceramide transport; is a glycolipid transport; is a carboxylic acid transport; is a localization within membrane
Aspect: biological process
Evidence codes: ISO sequence orthology

Genes annotated directly (1):
- Psap (prosaposin): involved in, ISO
